microRNA set: chondrocyte differentiation involved in endochondral bone morphogenesis (GO:0003413)
Species: Mus musculus
Database: miEAA, GO Annotations indirect mature

microRNAs (8):
mmu-miR-3473c, mmu-miR-124-5p, mmu-miR-712-5p, mmu-miR-145a-5p, mmu-miR-202-5p, mmu-miR-202-3p, mmu-miR-124-3p, mmu-miR-343
